Organism: Homo sapiens
Source: Enrichr library Orphanet Augmented 2021
Set type: genes associated with a disease
Resource: http://www.orphadata.org/

Genes (101):
ACTL6B ADAM11 ADGRB1 ADGRL1 APC2 APLP1 ATCAY ATP1A3 ATP2B3 ATP6V1G2 BRSK1 BRSK2 BSN CACNA1B CACNA2D2 CACNG7 CALY CAMKV CCDC136 CDK5R1 CDK5R2 CELF3 CELF5 CELSR3 CHD5
CLVS2 CNIH2 CPLX2 DISP3 DLGAP3 DPYSL5 ELAVL3 ENO2 FBXL16 GDAP1L1 GNAO1 GNG3 GRIK5 HCN2 HPCA HPCAL4 HRH3 IGSF9B JPH3 KCNC1 KCNH2 KCNJ4 KCNJ9 KCNN1 KCNQ2
KIF1A KIF5A KIF5C LHFPL4 LRFN2 MAPK8IP2 MAST1 MMD2 MYT1 NCAN NLGN3 NSG2 NXPH1 PACSIN1 PCDH8 PDZD4 PIANP PRKCG PSD PSD2 RAB3A RIMS3 RUNDC3A SBK1 SCRT1
SEPTIN3 SHISA7 SLC32A1 SLC8A2 SLIT1 SMIM45 SNAP91 SNCB STMN3 SYN1 SYP SYT3 SYT4 TLCD3B TMEM145 TMEM151B TMEM179 TRIM9 TTBK1 TTC9B TUBB4A UNC13A VSTM2B XKR7 ZCCHC12
ZDHHC22

Gene list: Rapid-onset dystonia-parkinsonism ORPHA:71517
